Thyrotropes, Pituitary
Mus musculus, singleCellBase

Papers: Control of the Anterior Pituitary Cell Lineage Regulator POU1F1 by the Stem Cell Determinant Musashi
Tissue: Pituitary

Markers, PMID 33373440 (1):
- Tshb (thyroid stimulating hormone, beta subunit)
